PHAX
Homo sapiens, Harmonizome dataset Pathway Commons Protein-Protein Interactions

phosphorylated adaptor for RNA export.  (NCBI Entrez Gene Database, 51808)

Link: http://www.ncbi.nlm.nih.gov/gene/51808
Set type: interacting protein
Association: protein-protein associations from low-throughput or high-throughput protein-protein interaction data
Measurement: association by data aggregation

Genes (57):
- NUP153 (nucleoporin 153)
- CIAO1 (cytosolic iron-sulfur assembly component 1)
- NUP214 (nucleoporin 214)
- NUP210 (nucleoporin 210)
- RAE1 (ribonucleic acid export 1)
- UBC (ubiquitin C)
- NUP160 (nucleoporin 160)
- RAN (RAN, member RAS oncogene family)
- NCBP1 (nuclear cap binding protein subunit 1)
- AAAS (aladin WD repeat nucleoporin)
- NUP50 (nucleoporin 50)
- NUP155 (nucleoporin 155)
- ZNF346 (zinc finger protein 346)
- LIN28A (lin-28 RNA binding posttranscriptional regulator A)
- NCBP2 (nuclear cap binding protein subunit 2)
- ASPSCR1 (ASPSCR1 tether for SLC2A4, UBX domain containing)
- EIF4B (eukaryotic translation initiation factor 4B)
- PDPK1 (3-phosphoinositide dependent protein kinase 1)
- PAXIP1 (PAX interacting protein 1)
- TNFSF11 (TNF superfamily member 11)
- NUP98 (nucleoporin 98 and 96 precursor)
- NUP205 (nucleoporin 205)
- VAV1 (vav guanine nucleotide exchange factor 1)
- HSP90B1 (heat shock protein 90 beta family member 1)
- NUP107 (nucleoporin 107)
- NUP85 (nucleoporin 85)
- GADD45G (growth arrest and DNA damage inducible gamma)
- STK3 (serine/threonine kinase 3)
- NUP133 (nucleoporin 133)
- NSFL1C (NSFL1 cofactor)
- CAND1 (cullin associated and neddylation dissociated 1)
- POM121 (POM121 transmembrane nucleoporin)
- GRB7 (growth factor receptor bound protein 7)
- NUP43 (nucleoporin 43)
- TPR (translocated promoter region, nuclear basket protein)
- NUP54 (nucleoporin 54)
- NUP88 (nucleoporin 88)
- CALD1 (caldesmon 1)
- RAD23A (RAD23 nucleotide excision repair protein A)
- RPS6KA1 (ribosomal protein S6 kinase A1)
- NUP35 (nucleoporin 35)
- ZWINT (ZW10 interacting kinetochore protein)
- XPO1 (exportin 1)
- NUP42 (nucleoporin 42)
- LIN28B (lin-28 RNA binding posttranscriptional regulator B)
- NUP37 (nucleoporin 37)
- MKNK1 (MAPK interacting serine/threonine kinase 1)
- RANBP2 (RAN binding protein 2)
- NUP58 (nucleoporin 58)
- TULP3 (TUB like protein 3)
- UBXN2A (UBX domain protein 2A)
- CUL3 (cullin 3)
- NUP62 (nucleoporin 62)
- SUMO2 (small ubiquitin like modifier 2)
- NUP188 (nucleoporin 188)
- NUP93 (nucleoporin 93)
- SEH1L (SEH1 like nucleoporin)
